MEIOB (Homo sapiens): relations recorded in MSigDB transcription factor motif sets

MEIOB has its expression controlled by CBFA2T2; CBFA2T3; CEBPA; POU3F1; TLX2.